Organism: Mus musculus
Source: miEAA, NPInter mature

microRNAs (4):
- mmu-miR-130b-3p
- mmu-miR-132-3p
- mmu-miR-20b-3p
- mmu-miR-212-3p

microRNA set: Runx1t1
